# mitochondrial morphology: abnormal (part 2 of 2)

Organism: Saccharomyces cerevisiae S288C
Source: Saccharomyces Genome Database phenotype annotations

The size, shape, or appearance of the mitochondria.

Genes whose perturbation gives this phenotype, continued:
- MRPL20: null, systematic mutation set, morphology is somewhat affected; a fraction of cells exhibit wild-type mitochondrial morphology PMID:11907266
- MRPL24: null, systematic mutation set, morphology is somewhat affected; a fraction of cells exhibit wild-type mitochondrial morphology PMID:11907266
- MRPL31: null, systematic mutation set, morphology is somewhat affected; a fraction of cells exhibit wild-type mitochondrial morphology PMID:11907266
- MRPL4 (mitochondrial 54S ribosomal protein uL29m MRPL4): null, systematic mutation set, morphology is somewhat affected; a fraction of cells exhibit wild-type mitochondrial morphology PMID:11907266
- MRPL49: null, systematic mutation set, morphology is somewhat affected; a fraction of cells exhibit wild-type mitochondrial morphology PMID:11907266
- MRPL6: null, systematic mutation set, morphology is somewhat affected; a fraction of cells exhibit wild-type mitochondrial morphology PMID:11907266
- MRPL7 (mitochondrial 54S ribosomal protein uL5m MRPL7): null, systematic mutation set, morphology is somewhat affected; a fraction of cells exhibit wild-type mitochondrial morphology PMID:11907266
- MRPL8 (mitochondrial 54S ribosomal protein bL17m MRPL8): null, systematic mutation set, morphology is somewhat affected; a fraction of cells exhibit wild-type mitochondrial morphology PMID:11907266
- MRPL9: null, systematic mutation set, morphology is somewhat affected; a fraction of cells exhibit wild-type mitochondrial morphology PMID:11907266
- MRPS16: null, systematic mutation set, morphology is somewhat affected; a fraction of cells exhibit wild-type mitochondrial morphology PMID:11907266
- MRPS17: null, systematic mutation set, morphology is somewhat affected; a fraction of cells exhibit wild-type mitochondrial morphology PMID:11907266
- MRPS28: null, systematic mutation set, morphology is somewhat affected; a fraction of cells exhibit wild-type mitochondrial morphology PMID:11907266
- MRX3: null, classical genetics, Fragmented and spherical mitochondrial structures are seen on the cell periphery and mitochondria ap PMID:25546499
- MSD1: null, systematic mutation set, morphology is somewhat affected; a fraction of cells exhibit wild-type mitochondrial morphology PMID:11907266
- MSE1: null, systematic mutation set, morphology is somewhat affected; a fraction of cells exhibit wild-type mitochondrial morphology PMID:11907266
- MSH1: null, systematic mutation set, morphology is somewhat affected; a fraction of cells exhibit wild-type mitochondrial morphology PMID:11907266
- MSR1: null, systematic mutation set, morphology is somewhat affected; a fraction of cells exhibit wild-type mitochondrial morphology PMID:11907266
- MTF1: null, systematic mutation set, morphology is somewhat affected; a fraction of cells exhibit wild-type mitochondrial morphology PMID:11907266
- MTG1: null, systematic mutation set, morphology is somewhat affected; a fraction of cells exhibit wild-type mitochondrial morphology PMID:11907266
- NCR1: null, classical genetics, punctate pattern indicative of mitochondrial network fragmentation after post-diauxic shift PMID:24286211; null, classical genetics, punctate pattern, indicative of mitochondrial network fragmentation PMID:28988886
- NUM1: null, systematic mutation set, morphology is severely affected; no cells with wild-type mitochondrial morphology are observed in th PMID:11907266; null, classical genetics, reduction in wt mitochondrial reticular morphology, and a large increase in disorganized non-cortica PMID:23341591
- NUP170: null, systematic mutation set, morphology is somewhat affected; a fraction of cells exhibit wild-type mitochondrial morphology; mut PMID:11907266
- OAR1: null, systematic mutation set, morphology is somewhat affected; a fraction of cells exhibit wild-type mitochondrial morphology PMID:11907266
- OLE1: conditional, classical genetics, elevated temperature (37°C), mitochondria are fragmented and beadlike compared to the long snakelike structures observed in wt ce PMID:2202739; overexpression, classical genetics, percentage of cells with tubular mitochondria is reduced from 75% in wt cells to 40% upon overexpres PMID:38669296
- PCP1: null, systematic mutation set, morphology is severely affected; no cells with wild-type mitochondrial morphology are observed in th PMID:11907266; null, classical genetics, fragmented mitochondria PMID:12901865; null, classical genetics, concentric cristae structures PMID:31441130; 2 more
- PET9: repressible, classical genetics, YPD | permissive (30°C), fragmented mitochondria PMID:32057484
- PGS1: null, classical genetics, mitochondria contained extremely elongated cristae sheets, which remained connected to the inner bou PMID:23042293
- PHB1: null, classical genetics, in cells lacking the mitochondrial genome PMID:14739993; null, classical genetics, nonfermentable carbon source (2% glycerol), partially fragmented mitochondrial network PMID:19221197; repressible, classical genetics, slight decrease in surface of cristae membranes PMID:19221197
- PIF1: null, systematic mutation set, morphology is somewhat affected; a fraction of cells exhibit wild-type mitochondrial morphology PMID:11907266
- PIL1: null, classical genetics, compared to the typical branched tubular structures present in 98.2% of wt cells, 43% of null mutant PMID:36162502; overexpression, classical genetics, compared to the typical branched tubular structures present in 98.2% of wt cells, 98% of cell overex PMID:36162502
- PIM1: null, classical genetics PMID:8146662
- PLC1: null, systematic mutation set, morphology is somewhat affected; a fraction of cells exhibit wild-type mitochondrial morphology PMID:11907266
- POR1: null, systematic mutation set, morphology is somewhat affected; a fraction of cells exhibit wild-type mitochondrial morphology; mut PMID:11907266; null, classical genetics, increased % of cells with short spherical mitochondria of various sizes that are often aggregated co PMID:28357318
- POR2: null, classical genetics, increase in the extent of the mitochondrial branching compared to wt cells, but less dramatic then d PMID:28357318
- PPA2: null, systematic mutation set, morphology is somewhat affected; a fraction of cells exhibit wild-type mitochondrial morphology PMID:11907266; null, homozygous diploid PMID:31082499
- PSD1: null, classical genetics, fragmented mitochondria PMID:21306442; null, classical genetics, minimal medium, mitochondria are fragmented and aggregated; phenotype resembles mitochondrial fusion mutants PMID:23045528
- PTC1: null, systematic mutation set, morphology is somewhat affected; a fraction of cells exhibit wild-type mitochondrial morphology; mut PMID:11907266; null, classical genetics, elevated temperature (38°C), mitochondrial of heat stressed mother cells are not in a tubular form and are more spherical and lar PMID:37042757
- PUF3: null, classical genetics PMID:17210948
- QRI7: null, classical genetics, mitochondria are highly fragmented PMID:19578062
- REF2: null, systematic mutation set, morphology is severely affected; no cells with wild-type mitochondrial morphology are observed in th PMID:11907266
- RIM9: null, systematic mutation set, morphology is somewhat affected; a fraction of cells exhibit wild-type mitochondrial morphology; mut PMID:11907266
- RML2: null, systematic mutation set, morphology is somewhat affected; a fraction of cells exhibit wild-type mitochondrial morphology PMID:11907266
- RPL1B: null, classical genetics, YPGly | elevated temperature (35°C), Mitochondria appear aggregated and less tubular PMID:29118025
- RPL2B: null, systematic mutation set, morphology is somewhat affected; a fraction of cells exhibit wild-type mitochondrial morphology PMID:11907266; null, classical genetics, YPGly | elevated temperature (35°C), Mitochondria appear aggregated and less tubular PMID:29118025
- RPN11: conditional, classical genetics, permissive temperature (26°C), mitochondria are fragmented PMID:19773362
- RPO41 (DNA-directed RNA polymerase): null, systematic mutation set, morphology is somewhat affected; a fraction of cells exhibit wild-type mitochondrial morphology PMID:11907266
- RPS26B: null, classical genetics, YPGly | elevated temperature (35°C), Mitochondria appear aggregated and less tubular PMID:29118025
- RRF1 (Rrf1p): null, systematic mutation set, morphology is somewhat affected; a fraction of cells exhibit wild-type mitochondrial morphology PMID:11907266
- RRG1: null, systematic mutation set, morphology is somewhat affected; a fraction of cells exhibit wild-type mitochondrial morphology PMID:11907266
- RRG8: null, systematic mutation set, morphology is somewhat affected; a fraction of cells exhibit wild-type mitochondrial morphology PMID:11907266
- RSM18: null, systematic mutation set, morphology is somewhat affected; a fraction of cells exhibit wild-type mitochondrial morphology PMID:11907266
- RSM25: null, systematic mutation set, morphology is somewhat affected; a fraction of cells exhibit wild-type mitochondrial morphology PMID:11907266
- RSM7: null, systematic mutation set, morphology is somewhat affected; a fraction of cells exhibit wild-type mitochondrial morphology PMID:11907266
- RUB1: null, classical genetics, Combination of increased mitochondrial volume and fragmented morphology indicates dysregulated mitoc PMID:40347692
- SAC1: null, systematic mutation set, morphology is somewhat affected; a fraction of cells exhibit wild-type mitochondrial morphology PMID:11907266
- SAM35: repressible, classical genetics, mutant displays abnormal cristae morphology and slightly reduced number of cristae junctions PMID:22496419
- SAM37: null, classical genetics, elevated temperature (37°C) PMID:15239954; null, classical genetics, nonfermentable carbon source (lactate) PMID:17978093; conditional, classical genetics, elevated temperature (37°C), aggregated/giant mitochondrial shapes PMID:16760475
- SAM50: conditional, classical genetics, elevated temperature (37°C) PMID:15239954
- SAR1: conditional, classical genetics, elevated temperature (37°C), lusters of mitochondrial fragments are observed, size of ER-mitochondrial contacts is increased, and PMID:27101143; conditional, classical genetics, permissive temperature (23°C), globular mitochondrial structures, and less tubular networks are observed PMID:27101143; overexpression, classical genetics, elevated temperature (37°C), mitochondria became thinner and inner mitochondrial membranes are aberrant PMID:27101143
- SCH9: null, classical genetics, slight increase in the frequency of filamentous mitochondria in both log and stationary phase PMID:27922823
- SEC12: conditional, classical genetics, elevated temperature (37°C), tubular mitochondrial network is fragmented PMID:16787937
- SGO1 (Sgo1p): null, systematic mutation set, morphology is somewhat affected; a fraction of cells exhibit wild-type mitochondrial morphology; mut PMID:11907266
- SHE9: null, systematic mutation set, morphology is severely affected; no cells with wild-type mitochondrial morphology are observed in th PMID:11907266; null, classical genetics, cells form giant ring-like mitochondria contrasting with wt cells that possess a dynamic tubular net PMID:37068581
- SLM5: null, systematic mutation set, morphology is somewhat affected; a fraction of cells exhibit wild-type mitochondrial morphology PMID:11907266
- SLS1: null, systematic mutation set, morphology is somewhat affected; a fraction of cells exhibit wild-type mitochondrial morphology PMID:11907266
- SOD2: null, systematic mutation set, morphology is somewhat affected; a fraction of cells exhibit wild-type mitochondrial morphology PMID:11907266
- SSC1: conditional, classical genetics, elevated temperature (37°C), aggregation of mitochondria PMID:11682615; conditional, classical genetics, permissive temperature, mitochondrial network is punctate in appearance in contrast to the reticular/intermediate mitochondr PMID:35252210; reduction of function, classical genetics, mitochondrial network is punctate in appearance in contrast to the reticular/intermediate mitochondr PMID:35252210
- SSD1: null, classical genetics, increase in tubular forms, and increased mitochondrial fragmentation in an aneuploid strain disomic  PMID:31909711
- SSQ1: null, systematic mutation set, morphology is somewhat affected; a fraction of cells exhibit wild-type mitochondrial morphology PMID:11907266
- STI1: null, classical genetics PMID:27412066
- SUR2: null, classical genetics, null mutant exhibits fragmented mitochondrial structures and reduced levels of ATP generation; suppr PMID:39719180
- SWS2 (mitochondrial 37S ribosomal protein uS13m SWS2): null, systematic mutation set, morphology is somewhat affected; a fraction of cells exhibit wild-type mitochondrial morphology PMID:11907266
- SYG1 (Syg1p): null, systematic mutation set, morphology is somewhat affected; a fraction of cells exhibit wild-type mitochondrial morphology PMID:11907266
- TAZ1: null, classical genetics, swollen mitochondria with hypertrophied and aberrant elongated cristae PMID:18799610; null, classical genetics, fragmented mitochondria PMID:27402848; null, classical genetics, microaerobic conditions, aberrant morphology in the null mutant cultured under microaerobic conditions including swollen and  PMID:39038656
- TIM11 (F1F0 ATP synthase subunit e): null, classical genetics PMID:12694201; reduction of function, classical genetics PMID:12694201; repressible, classical genetics PMID:15262977; 3 more
- TIM22: reduction of function, classical genetics, increased reticularity in mitochondrial structures PMID:32591483
- tL(UAA)Q (tRNA-Leu): reduction of function, classical genetics, mitochondrial network absent PMID:12524521
- TOM40: conditional, classical genetics, elevated temperature (37°C) PMID:15239954
- TOM5: conditional, classical genetics, elevated temperature (37°C), aggregated/giant mitochondrial shapes PMID:16760475
- TOM6: conditional, classical genetics, elevated temperature (37°C), aggregated/giant mitochondrial shapes PMID:16760475
- TOM7: null, systematic mutation set, morphology is severely affected; no cells with wild-type mitochondrial morphology are observed in th PMID:11907266; conditional, classical genetics, elevated temperature (37°C), aggregated/giant mitochondrial shapes PMID:16760475; null, classical genetics, aggregated/giant mitochondrial shapes PMID:16760475
- TOM70: null, classical genetics, slight alternation in mitochondrial morphology in the null mutant PMID:40175596
- TOR1: null, classical genetics, slight increase in the frequency of filamentous mitochondria in both log and stationary phase PMID:27922823
- TPM1 (tropomyosin TPM1): null, classical genetics, hyper-fragmented, hyperpolarized mitochondria, with a higher fragment count and lower mean area than PMID:42341033
- TPM2: null, classical genetics, mitochondria have a more elongated (hyperfused) tubular morphology with lower fragment count and hig PMID:42341033
- TUF1: null, systematic mutation set, morphology is somewhat affected; a fraction of cells exhibit wild-type mitochondrial morphology PMID:11907266
- UBP12: null, classical genetics, increased interconnectivity of mitochondrial network, consistent with increase in mitochondrial fusi PMID:23317502
- UBP2: null, classical genetics, mitochondria appeared fragmented and aggregated PMID:23317502; null, classical genetics, more fragmented mitochondria PMID:40608842
- UBP8: null, classical genetics, active mitochondrial tubular network is absent PMID:30077637
- UGO1: conditional, classical genetics, elevated temperature (37°C), mitochondria are fragmented; in vitro, mitochondria are blocked in outer membrane fusion but not inn PMID:19237599; conditional, classical genetics, elevated temperature (37°C), mitochondria are fragmented; in vitro, mitochondria are blocked in inner membrane fusion but not out PMID:19237599
- UIP4: null, classical genetics, loss of tubular architecture and increased mitochondrial fragmentation in the null mutant during the PMID:41757620
- UPS1: null, systematic mutation set, morphology is somewhat affected; a fraction of cells exhibit wild-type mitochondrial morphology; mut PMID:11907266; null, classical genetics, YPD PMID:16754953
- UPS2: null, classical genetics, nonfermentable carbon source (2% glycerol), partially fragmented mitochondrial network PMID:19221197; null, classical genetics, YPD, 30% of cells had disorganized mitochondria of abnormal shape PMID:19506038
- VAM6: overexpression, classical genetics, increased number of vacuole-mitochondrion contacts PMID:25026035
- VMA1: null, systematic mutation set, morphology is somewhat affected; a fraction of cells exhibit wild-type mitochondrial morphology PMID:11907266; overexpression, homozygous diploid, delayed onset of aging-associated alterations in mitochondrial morphology and dysfunction PMID:23172144
- VMA10: null, systematic mutation set, morphology is somewhat affected; a fraction of cells exhibit wild-type mitochondrial morphology PMID:11907266
- VMA11: null, systematic mutation set, morphology is somewhat affected; a fraction of cells exhibit wild-type mitochondrial morphology PMID:11907266
- VMA2: null, homozygous diploid, accelerated onset of age-induced changes in mitochondrial morphology and dysfunction PMID:23172144
- VMA22: null, systematic mutation set, morphology is somewhat affected; a fraction of cells exhibit wild-type mitochondrial morphology PMID:11907266
- VMA3: null, systematic mutation set, morphology is somewhat affected; a fraction of cells exhibit wild-type mitochondrial morphology PMID:11907266
- VMA4: null, systematic mutation set, morphology is somewhat affected; a fraction of cells exhibit wild-type mitochondrial morphology PMID:11907266
- VMA8: null, systematic mutation set, morphology is somewhat affected; a fraction of cells exhibit wild-type mitochondrial morphology PMID:11907266
- VPH2: null, systematic mutation set, morphology is somewhat affected; a fraction of cells exhibit wild-type mitochondrial morphology PMID:11907266; overexpression, homozygous diploid, delayed onset of aging-associated alterations in mitochondrial morphology and dysfunction PMID:23172144
- VPS33: null, classical genetics, mitochondria appeared as punctate spots and not as tubular structures PMID:16581797
- VPS45: null, systematic mutation set, morphology is somewhat affected; a fraction of cells exhibit wild-type mitochondrial morphology; mut PMID:11907266
- VPS52: null, classical genetics, tubular mitochondrial network is fragmented PMID:16787937
- WHI2: null, classical genetics, during late log phase (18 hrs) membranes highly fragmented; at the diauxic shift mitochondria appear PMID:19208759
- YCR095W-A: null, classical genetics, Type III porcine gastric mucin (0.5%), increased fission and biogenesis, based on CIT1-RFP fluorescence, when grown on media containing muc PMID:34849793
- YDC1: overexpression, classical genetics, fragmented mitochondria PMID:18500447
- YDR124W: null, classical genetics, severe fragmentation of mitochondria PMID:31945465
- YME1: null, classical genetics, punctate globular mitochondria with subpopulations containing grossly swollen compartments PMID:7803857; null, systematic mutation set, morphology is somewhat affected; a fraction of cells exhibit wild-type mitochondrial morphology; mut PMID:11907266
- YPC1: overexpression, classical genetics, overexpression results in a fragmented mitochondrial network compared to the intact tubular network  PMID:27008706

Further genes annotated to more specific terms (120):
- SEC2 (guanine nucleotide exchange factor SEC2)
- SRP68 (signal recognition particle subunit SRP68)
- PRE1 (proteasome core particle subunit beta 4)
- ERG10 (acetyl-CoA C-acetyltransferase)
- ERG8 (phosphomevalonate kinase)
- SEC17 (alpha-soluble NSF attachment protein SEC17)
- SPC34 (Spc34p)
- ARP7 (Arp7p)
- SEC3 (GTP-Rho binding exocyst subunit SEC3)
- YTH1 (cleavage polyadenylation factor RNA-binding subunit YTH1)
- ERG1 (squalene monooxygenase)
- SIT4 (type 2A-related serine/threonine-protein phosphatase SIT4)
- SEC10 (exocyst subunit SEC10)
- SEC53 (phosphomannomutase SEC53)
- SEC15 (Rab GTPase-binding exocyst subunit SEC15)
- CDC53 (cullin CDC53)
- MGE1 (mitochondrial nucleotide exchange factor MGE1)
- HMX1 (Hmx1p)
- FMN1 (riboflavin kinase)
- SEC4 (Rab family GTPase SEC4)
- CEP3 (Cep3p)
- RPL28 (60S ribosomal protein uL15 RPL28)
- RSC58 (Rsc58p)
- SRP101 (signal recognition particle receptor subunit alpha)
- SEC13 (GTPase-activating protein SEC13)
- HEM1 (5-aminolevulinate synthase)
- SRP72 (signal recognition particle subunit SRP72)
- SEC21 (coatomer subunit gamma)
- SRP102 (Signal recognition particle receptor subunit beta)
- COF1 (cofilin)
- ERG27 (3-keto-steroid reductase)
- MLC1 (Mlc1p)
- ZNF1 (DNA-binding domain containing protein)
- MOT1 (DNA-binding ATPase)
- PAM18 (Pam18p)
- NOP2 (rRNA (cytosine-C5-)-methyltransferase NOP2)
- RPL18A (60S ribosomal protein eL18 RPL18A)
- SEC63 (protein-transporting protein SEC63)
- RET2 (coatomer subunit delta)
- ERG12 (mevalonate kinase)
- ERG29 (Erg29p)
- YIP1 (transporter YIP1)
- CDC43 (protein geranylgeranyltransferase type I subunit CDC43)
- HRR25 (serine/threonine protein kinase HRR25)
- GPI11 (mannose-ethanolamine phosphotransferase GPI11)
- TUB4 (gamma-tubulin)
- YNL150W
- RPT4 (proteasome regulatory particle base subunit RPT4)
- PRE6 (proteasome core particle subunit alpha 4)
- CCT6 (chaperonin-containing T-complex subunit CCT6)
- PRE5 (proteasome core particle subunit alpha 6)
- MRS6 (GTPase-activating protein MRS6)
- FAS2 (trifunctional fatty acid synthase subunit FAS2)
- TRM112 (RNA methylation protein TRM112)
- SEC8 (exocyst subunit SEC8)
- SRB6 (Srb6p)
- RPN8 (proteasome regulatory particle lid subunit RPN8)
- RRP40 (exosome non-catalytic core subunit RRP40)
- DFR1 (dihydrofolate reductase)
- ASK1 (Ask1p)
- RSC9 (Rsc9p)
- MVD1 (diphosphomevalonate decarboxylase MVD1)
- SEC27 (coatomer subunit beta')
- SED5 (t-SNARE syntaxin)
- RSC4 (Rsc4p)
- SPB4 (ATP-dependent RNA helicase SPB4)
- SEC20 (Sec20p)
- UFD1 (polyubiquitin-binding protein UFD1)
- DPM1 (dolichyl-phosphate beta-D-mannosyltransferase)
- NCP1 (NADPH--hemoprotein reductase)
- ARC35 (Arc35p)
- FOL1 (trifunctional dihydropteroate synthetase/dihydrohydroxymethylpterin pyrophosphokinase/dihydroneopterin aldolase FOL1)
- FCF1 (rRNA-processing protein FCF1)
- SLD7 (Sld7p)
- PRP31 (U4/U6-U5 snRNP complex subunit PRP31)
- YAH1 (adrenodoxin)
- MCD4 (mannose-ethanolamine phosphotransferase MCD4)
- IFH1 (Ifh1p)
- SEC26 (coatomer subunit beta)
- DSL1 (Dsl1p)
- ERG25 (methylsterol monooxygenase)
- TRS20 (TRAPP subunit TRS20)
- USE1 (SNAP receptor USE1)
- ERG7 (lanosterol synthase ERG7)
- SEC31 (Sec31p)
- BFR2 (rRNA-processing protein BFR2)
- ZIM17 (Zim17p)
- SEC14 (phosphatidylinositol/phosphatidylcholine transfer protein SEC14)
- MIM1 (Mim1p)
- MYO2 (myosin 2)
- YSP2 (Ysp2p)
- CDC37 (Hsp90 co-chaperone CDC37)
- ERG13 (hydroxymethylglutaryl-CoA synthase)
- PAB1 (polyadenylate-binding protein)
- PFY1 (profilin)
- NIP7 (ribosome biosynthesis protein NIP7)
- IQG1 (Iqg1p)
- TOM22 (Tom22p)
- GLN4 (glutamine--tRNA ligase)
- TRS120 (TRAPPII-specific subunit TRS120)
- SLY1 (syntaxin-binding protein)
- SRP21 (signal recognition particle subunit SRP21)
- PAP1 (polynucleotide adenylyltransferase PAP1)
- PGA2 (Pga2p)
- RPT2 (proteasome regulatory particle base subunit RPT2)
- DIB1 (U4/U6-U5 snRNP complex subunit DIB1)
- SEC18 (AAA family ATPase SEC18)
- UBA1 (E1 ubiquitin-activating protein UBA1)
- SEC61 (translocon subunit SEC61)
- SRP14 (RNA-binding signal recognition particle subunit SRP14)
- PRE3 (proteasome core particle subunit beta 1)
- CCT4 (chaperonin-containing T-complex subunit CCT4)
- CSE1 (importin-alpha export receptor)
- AIM24 (Aim24p)
- ARC40 (Arc40p)
- SEC65 (RNA-binding signal recognition particle subunit SEC65)
- SEC5 (exocyst subunit SEC5)
- ERG26 (sterol-4-alpha-carboxylate 3-dehydrogenase (decarboxylating))
- CDC34 (SCF E2 ubiquitin-protein ligase catalytic subunit CDC34)
- SYM1 (ethanol metabolism protein)

Child terms with annotated genes: mitochondrial morphology: abnormal (doxycycline) (119); mitochondrial morphology: abnormal (latrunculin A) (3); mitochondrial morphology: abnormal (amiodarone) (1); mitochondrial morphology: abnormal (ethanol) (1); mitochondrial morphology: abnormal (glucose) (1); mitochondrial morphology: abnormal (glycerol) (1); mitochondrial morphology: abnormal (4-oxopentanoic acid) (1); mitochondrial morphology: abnormal (ethanol | glucose) (1); mitochondrial morphology: abnormal (catechol) (1)
